Cell type: Capsular macrophage, Liver
Species: Mus musculus
Database: CellMarker 2.0
Papers: Understanding the Heterogeneity of Resident Liver Macrophages. Frontiers in immunology 2019 (PMID 31803196)
Tissue: Liver
Condition: normal

Marker genes (7):
- Fcgr1 (Fc receptor, IgG, high affinity I): reported as CD64; review (PMID 31803196)
- MHCII: review (PMID 31803196)
- Itgax (integrin alpha X): review (PMID 31803196)
- Adgre1 (adhesion G protein-coupled receptor E1): reported as F4/80; review (PMID 31803196)
- Cx3cr1 (C-X3-C motif chemokine receptor 1): review (PMID 31803196)
- Itgam (integrin alpha M): review (PMID 31803196)
- Ly6c1 (lymphocyte antigen 6 family member C1): review (PMID 31803196)
